# teniposide pharmacokinetics pathway

Organism: Homo sapiens
Source: Rat Genome Database Pathway Ontology annotations
Evidence codes: EXP inferred from experiment

The pathway of processing - absorption, distribution, metabolism or elimination - of teniposide. Genetic variations can result in changes in the availability of the drug.

Genes annotated directly: EXP from SMPDB (4):
- CYP3A4 (cytochrome P450 family 3 subfamily A member 4)
- CYP3A5 (cytochrome P450 family 3 subfamily A member 5)
- MPO (myeloperoxidase)
- TOP2A (DNA topoisomerase II alpha)

Identifier: PW:0002266
Parent terms: is a teniposide drug pathway
